von Willebrand's disease 1
Drosophila melanogaster, Alliance of Genome Resources disease annotations

A von Willebrand's disease characterized by quantitative partial deficiency of circulating VWF that has material basis in heterozygous mutation in the VWF gene on chromosome 12p13.

Identifier: DOID:0060573
Synonyms: von Willebrand disease I; von Willebrand disease type 1; von Willebrand disease type I; VWD1; VWD, TYPE 1
Parent terms: is a von Willebrand's disease
Evidence codes: IEA electronic annotation

Associated genes (3):
- scb (scab): implicated via orthology, IEA based on ITGA2 (Hsa)
- if (inflated): implicated via orthology, IEA based on ITGA2B (Hsa)
- ItgaPS4 (Integrin alphaPS4 subunit): implicated via orthology, IEA based on ITGA2 (Hsa)
